Endothelial cells, NA
Homo sapiens, singleCellBase

Papers: Intra-and Inter-cellular Rewiring of Human Colon during Uicerative Colitis
Tissue: NA

Markers, PMID 31348891 (41):
KANK3 ZNF385D ERG SOX7 ECSCR SNCG ESAM CLDN5 KRT222 CCN3 VWF RAMP3 LCN6 CD34 BAALC DIPK2B AC116035.1 PALMD CLEC1A SOX17 EXOC3L2 TEK JAM2 PLVAP NPR1
CYYR1 BCL6B ADGRL4 MYCT1 SOX18 CDH5 APLNR SLC14A1 AC011526.1 FAM110D EGFL7 MMRN2 KDR TM4SF18 HSPA12B FAM167B

Markers, PMID 31348891 (40):
GJA4, FCN3, LCN6, GNG11, CD36, COX4I2, TMEM88, CLDN5, SLC14A1, AC011526.1, CD320, RBP7, FLT1, VWF, INHBB, MMRN2, STC1, RAMP3, CYYR1, RAMP2, TM4SF18, FABP5, CD34, CRIP2, C1QTNF9,
GPIHBP1, CLEC14A, ECSCR, RP11-251M1.1, JAM2, PLVAP, ENPP2, EGFL7, FAM124B, ESAM, ADGRL4, SEMA3G, HIGD1B, SOX17, AIF1L
